# spindle assembly (GO:0051225)

Organism: Drosophila melanogaster
Source: FlyEnrichr library GO Biological Process 2018
Set type: genes annotated to a Gene Ontology biological process

Genes (56):
bond, BuGZ, CG15306, CG18190, CG2955, CG32318, CG32371, CG9286, chb, cid, Cks30A, DCTN1-p150, Det, dia, Diap1, Diap2, Eb1, gammaTub23C, gammaTub37C, Grip128, Grip163, Grip75, Grip84, Grip91, grp,
Klp61F, Klp67A, Lis-1, mgr, Mob4, mop, msd5, mst, Mst27D, Mgtor, mts, ncd, Non1, Non2, Non3, Ns1, pbl, pont, Pp1-87B, Pp2A-29B, sau, Skel, ssp6, ssp7, t-Grip84,
t-Grip91, Vhl, Vps33B, wac, wdb, Wee1
